# X-linked chronic granulomatous disease

Organism: Xenopus laevis
Source: Alliance of Genome Resources disease annotations
Evidence codes: IEA electronic annotation

A chronic granulomatous disease characterized by X-linked inheritance that has material basis in mutation in the CYBB gene on chromosome Xp21.1-p11.4.

Associated genes (1):
- cybb.L (cytochrome b-245, beta polypeptide L homeolog): implicated via orthology, IEA based on CYBB (Hsa)

Identifier: DOID:0070195
Synonyms: CDGX; CGDX; X-linked chronic granulomatous disease, cytochrome B-negative
Parent terms: is a X-linked recessive disease; is a chronic granulomatous disease
